intermembrane lipid transfer
Xenopus tropicalis, Gene Ontology annotations

The transport of lipids between membranes in which a lipid molecule is transported through an aqueous phase from the outer leaflet of a donor membrane to the outer leaflet of an acceptor membrane. This process does not require metabolic energy and can be either spontaneous or mediated by lipid transfer proteins (LTPs).

Identifier: GO:0120009
Parent terms: is a lipid transport; is a membrane organization
Aspect: biological process
Evidence codes: IBA biological aspect of ancestor; IEA electronic annotation

Genes annotated directly (3):
- vps13d (vacuolar protein sorting 13 homolog D): involved in, IBA
- vps13c (vacuolar protein sorting 13 homolog C): involved in, IBA
- vps13a (vacuolar protein sorting 13 homolog A): involved in, IBA

Genes annotated directly: acts upstream of or within, IEA | involved in, IBA (4):
- cptp (ceramide-1-phosphate transfer protein)
- gltp (glycolipid transfer protein)
- gltpd2 (glycolipid transfer protein domain containing 2)
- plekha8 (pleckstrin homology domain containing A8)
